Organism: Homo sapiens
Source: Enrichr library Cancer Cell Line Encyclopedia
Set type: genes highly expressed in a cancer cell line relative to other lines
Resource: https://portals.broadinstitute.org/ccle/home

Genes (97):
BHMT, TSPAN2, IL6, DCAF12L1, FPR3, TRIM55, TMEM92, RARRES2, PAX2, DAW1, FPR1, NR1H4, LOC100505985, WNT10B, EGLN3, FGB, HNF1B, MICAL3, LOC283143, PRKY, HTRA4, SIRPG, PLPPR5, SEC14L2, LOC286059,
APOL1, SLCO4C1, LOC339400, DNAJB13, RRAD, VSTM4, LOC100507487, SERPINB7, TDRD1, SPINK13, FGG, MC4R, C5orf46, ADAMTSL3, LINC00862, LGI4, UGT2A3, IL4I1, ANO4, SLC2A1, COXFA4L2, LRRN4, WFDC6, MAP7D2, GUCA1C,
RAB42, SEMA5B, SYT13, PTHLH, NMB, FIBCD1, TMEM196, EDN2, UGT3A1, NCKAP5, EGOT, LINC01554, TNFAIP6, M1, KLHDC7A, TSHZ2, LOC100505562, LINC01588, SLC28A1, GAL3ST1, SYNPO, PDZD2, CLDN2, P4HA3, BHMT2,
MIOX, PSORS1C3, PXDNL, CCBE1, CASP14, MATN3, ENPEP, ADGRG2, SLN, C1QL1, DGCR5, LOC100506498, KCTD11, KRT222, LOC283050, SIRPB1, SLCO2B1, LOC100129597, SIRPA, SHROOM4, JCAD, KMO

Set: OSRC2 KIDNEY
